Organism: Danio rerio
Source: Gene Ontology annotations
Aspect: molecular function
Evidence codes: IBA biological aspect of ancestor

Genes annotated directly (1):
- mto1 (mitochondrial tRNA translation optimization 1): contributes to, IBA

GO term: tRNA 5-taurinomethyluridine synthase activity
Catalysis of the reaction: 5,10-methylenetetrahydrofolate + taurine + GTP + H2O + uridine34 in tRNA + A = 7,8-dihydrofolate + GDP + phosphate + 5-taurinomethyluridine34 in tRNA + H+ + AH2.
Identifier: GO:0160236
Parent terms: is a transferase activity; is a catalytic activity, acting on a tRNA
